Organism: Mus musculus
Source: miEAA, miRTarBase mature

microRNAs (23):
mmu-miR-669m-3p, mmu-miR-876-5p, mmu-miR-3082-5p, mmu-miR-7b-5p, mmu-miR-759, mmu-miR-706, mmu-miR-690, mmu-miR-1195, mmu-miR-546, mmu-miR-1946b, mmu-miR-1946a, mmu-miR-10a-5p, mmu-miR-139-5p, mmu-miR-467f, mmu-miR-804, mmu-miR-10b-5p, mmu-miR-1199-5p, mmu-miR-665-3p, mmu-miR-298-5p, mmu-miR-3089-5p, mmu-miR-709, mmu-miR-339-5p, mmu-miR-363-5p

microRNA set: Ttc26
